microRNA set: high-affinity inorganic phosphate:sodium symporter activity (GO:0005316)
Species: Mus musculus
Database: miEAA, GO Annotations indirect mature

microRNAs (1):
mmu-let-7b-5p
